Transcription factor: VND1 (AT2G18060) (part 1 of 2)
Species: Arabidopsis thaliana
Database: AGRIS AtRegNet

DAP-seq targets, PMID 27203113 (5720):
AT1G76230, AT1G76920, PLL3, AT5G47306, AT2G05730, LOG4, AT2G06060, AT3G10470, FUS12, CYP96A1, AT5G49780, SOB5, AT4G08038, AT1G49730, VPS26A, PLP9, AT1G78780, AT3G16780, FRA1, AT2G41445, AT4G33040, RLP23, CYP86C2, AT3G53630, CHLI1,
MS2, AT4G33900, AT5G48205, AT3G59440, PDC3, AT4G15430, ARO1, AT1G30935, ABCI16, AT3G20160, TRM30, CLE26, CYP94C1, AT3G14380, AT1G30945, AT5G61290, RAT5, ATK3, MEE8, LSU2, PERK4, ACP1, BIP3, AT1G35320, ABCG17,
BGLU5, AT5G37220, AT1G77260, AT5G01030, AT4G32330, SCL14, AT2G36355, AT1G55030, XTH14, AT2G25050, CIA2, AT5G26160, AIB, SUS4, MHK, YUC11, AT1G66210, J11, SIEL, AT1G58230, VEL2, DG1, AT1G17270, AT1G50210, YUC1,
AT3G20200, RIC3, AT5G49420, AT5G45276, ELIP1, PGP10, PIE1, AT5G54010, AT1G63190, WRKY53, AT1G68810, TBL4, AT4G35985, AGP3, NRPD2B, AT4G34930, AT3G27220, TPR14, AT3G42820, AT1G75070, BBX26, AT5G62820, TPR12, AT3G16175, AT4G32080,
PLA2-GAMMA, PAL4, AKR4C11, AT1G43910, AT5G05282, EXO70A2, RRF, CRCK2, AT5G39520, AT3G22104, TRX5, RAP2.4, SLAH2, AT2G37320, AT4G37850, AT3G58880, SNRK2-8, AT2G03972, FLA17, AT1G43666, AT3G29520, AT3G59200, AT2G24060, AT2G40116, EXPA12,
ALS3, CLE9, AT1G13200, GH9B18, AT2G46995, AT1G11240, AT3G05935, CMPG1, AT3G49220, FLA7, AT5G06520, AT1G74640, RKL1, AT5G34839, AT3G07620, AT4G07510, NHX4, Hop3, AT3G12730, AT3G29772, AT3G19595, AT3G04715, BSK2, AT1G04030, AT3G50674,
AT2G16380, PLL2, RING1A, GIP1, AT2G19540, CLE22, AT4G00940, HDG4, AT5G17120, AT2G38840, AT1G36260, MIR171c, CRT1, AT2G31460, GH9C3, AT1G44120, AT1G72620, AT3G56280, AT4G34320, ABCA3, DAW1, AT3G58450, AT2G18193, HSF4, AT2G28570,
GRF5, AT4G03873, AT2G10340, AT1G19340, SBTI1.1, AT4G15060, YKT61, AT5G60190, AT1G61880, AT3G56180, AT4G14225, AT1G69860, AT3G27630, AT5G42960, AT1G75261, AT4G16870, AT3G44705, MAKR4, NAC047, NdhT, AT3G20460, AT1G51980, AT4G31630, AT5G65290, FUS3,
AT2G01031, CDKC;1, ASE3, RLT2, CTF2B, AT4G09987, AT3G02120, AT4G05540, AT1G78030, VHA-A2, AT2G18721, AT3G26782, AT2G24140, GPAT8, AT5G60530, YAB2, AT2G33855, AT4G31180, LCR67, AT1G48510, AT2G17556, CAF1a, AT2G21640, IRX12, AT5G36270,
AT1G50870, AT3G14360, AT5G24180, AT5G04310, AT4G23900, CCR3, MIOX4, AT5G46530, IDH1, AT2G02830, AT3G45810, AT3G32925, AT1G45688, AT1G11960, AT3G61500, RLP11, SCPL32, HVA22B, CYP81D6, AT1G30860, AT5G20700, AT1G65230, WRKY49, AT1G04670, ANAC026,
AT2G35615, AT2G18690, CHX3, AT4G05430, PUMP1, AT1G35535, BCS1, AT1G10610, AT4G26580, AT2G23710, AT4G06548, AT1G28660, AT1G19240, AT2G20921, FH4, AT1G02460, MAPKKK17, AT1G65690, AT4G08160, AT5G12300, AT5G05280, CSY1, NSP4, AT4G10010, AT5G46600,
PFA-DSP3, MYB107, AT4G20200, KCS1, AT4G11393, NIMIN1, MES11, AT3G29037, AZG2, AT4G02800, AT5G56544, CFM3A, RAN1, SUMO2, AT3G53960, AT2G22620, AT1G63540, UCNL, SBP3, ALF4, AT2G37540, AT1G55440, LSH5, AT4G37553, DAA1,
PLIM2b, AT1G05615, AT2G26490, AT3G54100, AT5G14890, AT1G50680, AT2G16367, AT1G76620, FD, ABCA4, TLP-3, FAR5, AT5G19700, AT5G43745, AT3G25600, AT3G06310, ACP4, AT3G58230, CID7, AT1G62170, AT1G50330, RSH1, SQE3, AT1G72340, PIRL2,
AT4G24025, AT3G44760, AT3G14760, AT2G28690, AT4G05340, AT5G14990, AT5G46720, AT1G20790, AT3G53990, AT3G53640, AT5G28310, AT2G16310, AT1G15760, AT3G44780, ARCK1, AT5G57100, AT5G24775, WRKY47, AT3G07230, APG8A, AT5G59240, PIF4, AT5G10695, AT2G45040, AT3G28918,
SPPL2, AT3G05220, AT3G56600, AT2G19180, AT3G24710, AT5G18420, scpl30, AT2G26750, AT5G25475, VND7, AT3G05640, XND1, AT1G23050, AT1G28327, HT1, AT1G29080, AT4G30030, ERF15, AT3G42794, VHA-A, AT5G11930, AT2G25380, AT5G07090, ESK1, CYCD7;1,
FAF3, AT5G53590, AT1G79480, UPS1, XCP2, AT4G00200, DRH1, PIRL6, AT5G64341, MGP4, AT1G34530, AT3G09975, ACS5, AT5G51260, CYP702A4P, AT1G60900, AT5G21950, BAM1, AT4G08657, AT1G20120, AT4G08910, AT4G09470, AT3G26050, AT1G70430, SULTR1;2,
AT2G28490, AT1G47520, GPAT1, AT1G61890, AT1G10040, AT4G22370, AT1G04360, IBR1, SUVH3, AT4G01490, RR20, AT5G51930, AT5G27230, AT1G23040, UGT84A4, AT3G25200, AT5G49790, AT3G45050, CLC-A, NAC005, SWEET12, AT2G05360, MOS14, AT1G80250, PnsB1,
AT4G33060, RRA3, AT3G62570, AT3G63320, SKU5, AT4G04393, AT2G30830, EC1.2, AT1G16225, AT1G76280, GGT2, AT5G18940, LIS, AT2G16750, AT3G03726, SOBIR1, AT2G16530, PTEN1, AT1G59630, AT4G30910, AT1G20320, AT3G50190, LCR29, IAA18, AT4G23510,
AT1G42240, GDU2, AT5G04460, AT4G28890, AT5G64342, AT1G04570, AT1G10750, AT4G19510, AT4G19400, AT1G28700, AT4G37022, AT3G56930, AT5G17980, AT2G06908, REV3, EXT13, AT5G37450, AT1G31450, AT5G54460, AT3G30705, GH9B5, PUP3, AT3G16680, scpl17, RS2Z33,
AT5G22530, AT1G26800, UNE14, AT1G23520, AT5G46105, AT5G58410, ABCG38, AT1G74448, CRL, AT2G40270, UCC3, AT5G62900, AT4G10490, MC9, AT5G51180, AT1G48670, AT1G48830, UF3GT, AT5G64030, AT5G06790, AT3G49305, AT5G38393, AT3G01319, AT2G28580, AT4G19740,
CSLA07, AT1G70970, ABCG11, FAR8, RTFL15, AT5G57720, AT1G32680, AT5G19030, AT3G20980, AT2G28315, AT4G15790, SNAP33, AT1G54220, COBL5, AT2G06950, AT3G30749, AT1G08040, FKBP13, AT3G51580, HMGS, AT5G09480, ACS9, HB24, PLDALPHA3, AT5G57040,
AT2G33780, AT3G24100, MIR823, AT3G21338, AT4G14480, HSBP, AT1G61540, AT2G29160, AT3G22720, MKK10, NAC006, BSU1, AT1G22080, PDLP7, MYB26, AT1G51870, CXE16, SAC51, Phox3, TRM14, AT1G22290, AT4G18540, AT2G45120, HAC12, C4H,
AT1G65780, AT2G22890, AT1G50470, AT5G60070, CHX17, AT5G03130, PLT1, NAP1;4, CWINV5, UGT85A4, ATCHX13, BEH1, PAS2, AT1G70550, AT2G43960, AT5G35932, AT5G48385, FZR2, GER3, AT2G36240, AT2G31725, AT3G04545, AT3G13010, PTR5, PIF7,
HAC1, AT5G48570, MBD9, IQD3, AT1G23150, AT1G44830, AT2G39300, AT4G40080, SUVH7, AT2G05320, AT5G18310, TET6, AT2G14440, AT2G13335, AT4G08530, SIG4, MGL, AT5G19860, CNGC18, SCPL45, AT3G25030, AT2G18330, AT5G44005, AT5G29029, ATRX,
AT3G59110, AT4G20860, AT1G47317, AT1G12170, ABAP1, AT1G64035, AT1G34110, AT4G18340, COBL2, AT3G43431, RBK1, AT4G27570, AT5G15750, AT1G36220, CPK14, GH9B15, AT5G25550, GLR2.8, AT4G34380, AT4G39290, AT3G11300, AT5G47818, AT3G58347, AT3G21040, AT3G52620,
AT5G40880, AT5G19640, JAG, SOB3, AT1G18120, AT2G23834, CKI1, AT3G29774, AT1G29720, ACT9, AT1G49050, APTX, ATL43, AT1G28610, AT2G44380, EXPB4, AT5G36280, AT3G11960, UGD1, ETP2, AT5G28050, AT1G03020, BGAL5, PUM14, AT1G76250,
XSP1, GA20OX1, AT1G67855, AT4G20160, FRO8, AT2G17060, AOR, AT1G53290, RH8, SCPL7, AT4G22592, TRX2, AT1G41760, GT2, AT1G09176, ERCC1, AT1G59453, CSI1, PMEAMT, AT5G19190, AT1G67000, OZF2, ARI9, AT4G09100, AT5G06330,
IQD13, AT2G17723, AT5G21940, UGP2, AT5G04780, TIM50, AT1G35465, AIG1, AT2G23060, PSKR2, MSS3, PSAH2, AT1G68780, ALDH2B4, AT2G41750, AT2G36500, AT1G28870, LHCB3, BAM3, AT4G08108, GLYI8, AT4G06529, AT3G24250, RPS5B, AT5G46560,
ZFN2, AT1G72430, AT3G56277, AT5G04010, NRT1:2, AT3G43950, PLP4, AT1G34070, IQD26, AT5G53895, GLN1;4, MMZ2, AT2G21430, AT1G33440, AT4G03220, ARR9, AT5G40590, CRK41, AT4G05260, YSL1, HCD1, DPE2, AT5G10750, AT4G10430, CYP83B1,
AT2G04039, TIM17-1, AT2G34270, AT1G51810, AT1G23037, AT4G37705, AT5G41310, TRM3, MAP2B, AMR1, AT3G13840, AT1G50120, CCR1, CID3, WES1, AT1G35780, AT5G49665, AT5G54130, AT3G32115, AT5G65120, AT4G04980, TBL37, AT5G48510, TOC75-I, EGL3,
AGP1, AGO3, AT4G29120, AT4G19450, AT3G59455, AT2G10260, AT5G14602, AT1G49110, CSLB03, ERF110, AT1G07850, ZFP4, RPL, AT1G32890, CBSX3, AT3G19615, ddf2, AT5G38344, AT5G67040, AT5G51840, AT5G05890, PAP28, AT4G33970, AT3G56360, ATBET12,
AT1G58245, DFC, AT4G20190, AT4G17840, AT5G17650, AT1G29715, AT1G04500, AT5G28210, AT3G44770, AT5G05910, AT2G18840, AT1G13195, PP2C5, AT5G06270, AT3G51265, AT3G46170, AT1G67340, AT4G12450, AT1G03050, AT1G13920, SUC7, AT5G42203, ENODL9, AT1G72640, WRKY25,
AT1G50630, AT2G28280, EXO70B2, AT4G33890, NHX6, CPK24, AT1G06645, AT5G17590, AT5G54585, CRF4, AT4G20040, AT5G10946, AT5G32072, AT4G01130, SHN1, AT1G29740, ADL6, TPR13, AT4G03876, AT2G12325, AT3G04150, AT5G62730, FBA8, ARG1, AT1G76600,
AT3G33058, ADK1, AT3G05937, AT1G77095, AT2G01023, AT3G04830, AT2G31990, AT2G03550, AT4G13860, AT3G30875, AT1G56040, CYT1, AT4G03285, PIP3, DGL, AT4G16410, UBP12, AT3G49350, AT1G27050, PUM19, AT2G25200, NIA2, EDF3, MEF18, YUC5,
ATIM, AT1G12000, ABCA2, LYK2, DMS3, FH3, AT1G43940, SUC6, MEE16, GDC1, LOV1, AT5G67220, AT1G54230, AT5G37445, TCP24, GH9A1, SK21, PORA, JOSL, AT3G33005, AT1G64625, FD1, AT1G79620, AT2G24761, AT1G77480,
AT5G54370, LACS2, AT5G60680, AT1G18470, DCL1, AT4G39830, AT2G44000, AT4G06479, AT5G42568, AT1G28690, AT2G18465, AT5G45990, KCS19, DRP4A, AT5G66260, AT5G10110, ARO4, emb1138, AT3G21791, IOS1, AT2G32350, ZF2, AT1G26390, AT3G28420, PROPEP5,
AT1G53610, AT4G34220, AT5G59130, AT3G20300, AT3G54040, AT4G16935, AT4G14368, AT5G48060, AT1G57565, ATTPPA, AT5G44950, AT1G13410, AT3G25590, AT5G51320, NRT2.2, MP, SHV2, RHD4, AT4G15820, AT1G60240, AT2G19910, AT2G42300, ORP4A, E13L3, RPL34,
CIL, VOZ1, RFR1, AT3G48840, PMZ, AT4G29250, GATA23, AT1G31960, CP1, AT4G28330, AT4G33070, RLP6, AT4G31660, AT4G12640, AT5G41765, AT2G25185, COPT3, AT3G28510, AT3G02510, PAP25, AT1G53440, AT5G25310, AT5G49525, AT4G40070, EMB2758,
AT4G31620, AT4G06658, AT5G09770, AT1G13500, AT1G28323, emb2731, MSR1, AT5G61340, AT4G15630, AT4G30260, RHA2A, MYB15, AT3G57450, AT3G10320, PRMT10, GHR1, TRFL4, LAZ1, AFO, FKBP53, CNGC8, AT2G07150, SYP112, UFO, AT1G28685,
CYP709B2, AT3G53065, AGC2-1, BLOS1, AT1G43040, IDA, BI1, AT2G34360, AT5G28773, AT1G75510, CAMS1, AT4G09965, IRT3, BPS3, AT5G11730, AT1G15850, WIH3, LTI78, AT1G62880, AT5MAT, PDE345, SAMBA, AT5G39110, NAC086, AT4G21970,
AT4G37250, AT3G02750, AT5G38490, AT1G21000, AT1G67120, AT4G02870, CIPK20, AT5G03810, GA2OX4, AT4G12065, AT4G39530, AT1G70880, AT5G19630, AT1G66930, GLTP3, AT2G34000, AT4G06594, AT5G20885, NIT3, AT3G05345, AT3G15240, AT4G24070, MSRB5, WAG2, PSAD-1,
AT1G49260, AT2G01810, AGP27, AT5G66658, AT1G14340, KNAT7, AT2G44940, AT1G27260, UNE12, AT4G19045, AT5G59190, AT1G51790, AT1G34580, MLP168, AT2G10253, AT4G09940, ASL1, ALDH3H1, AT4G18260, AT2G42835, AT4G01703, AT5G29090, OFP3, AT1G05960, AT1G68845,
AT1G63100, LPR2, NPY4, AT3G32040, AT5G07215, AT5G57391, RRA2, AT2G41415, AT4G36790, AT3G51250, AT3G03140, AT3G62650, AT3G49051, PIA1, AT1G31530, HBI1, AT1G65120, AT5G57670, AT1G24148, WPP3, CCD7, AT2G42560, AT2G25052, AT1G52660, AT4G11950,
AT1G55680, PAP8, AT1G76270, AT5G49170, ERF6, AT5G39863, MRH1, DGK4, XIG, AT1G65920, BEE3, AT4G19460, AT1G49520, LAS, CYP710A3, JMT, ARGAH1, CYP81D5, TPPJ, AT3G28190, AT4G00467, EDD1, AT1G33910, AT1G48810, HSFA6A,
AT3G06920, PLT2, AT3G29783, AT3G05270, UGT72E1, AT1G19390, AT5G55893, AT3G26140, AT4G05380, BZIP49, AT2G27520, AT3G24200, AT4G26130, AT2G13274, AT2G02795, AT2G27930, TZP, AT5G39480, PKS2, AT3G13403, CESA1, EDL2, AT3G59340, CCP2, AT4G27700,
AT1G20520, AT1G50450, AT3G10912, AT3G63290, AT5G11070, AT1G43895, AT1G61260, AT5G25050, AT3G43710, AT5G60090, APL, AT5G27043, CYP71B10, AT1G49900, PI4K GAMMA 1, PP2-B15, FRO5, CAP1, AT5G22791, MYB25, AGP21, HEMA3, AT3G03852, NDB3, emb2734,
KLCR1, AT3G54780, AT3G25597, IDD4, AT1G73750, AT5G24940, ARPC3, DAZ2, EIL2, AT2G41330, UVR3, FBD1, OCT5, MC8, AT1G68620, AT5G41780, PRMT6, SK16, NBP35, AT1G40104, PP2-A13, MIR319a, AT5G49060, ACS8, AT3G60238,
AT4G01640, AT3G13226, AT5G37250, FTIP1, AT3G10240, AT3G25572, TRFL9, sks12, AT4G07820, PPC4, AT4G31010, AT3G21570, RR17, AT2G42730, AT5G38810, MIOX2, AP4.3A, AT5G01110, WAKL1, AT1G53780, LHT2, PUB23, SEC15A, CP12-2, AT1G67240,
AT5G58300, AT3G30805, TRZ1, AT3G32031, AT3G18670, AT3G20360, AT1G56670, AT3G28040, AT1G49450, AT5G64790, EXO70H1, AT3G49060, KCR2, MEE66, AT1G11440, PTL, AT1G56242, TAF11b, AT1G75090, IAA19, AT5G24040, AT4G15450, MIR834, AT1G42480, AT4G36610,
AT4G13490, AMY2, AT2G17160, AT1G28160, AT5G40690, AT5G44400, CLF, HKL3, AT5G44680, AT1G72131, AT2G20350, WRKY51, AT3G16650, AT1G29140, AGL21, AT1G29020, AT1G29450, AVA-P4, AT5G64010, VAB2, NAC024, AT4G39670, scpl18, ADS4, AT1G53430,
ZAT11, AT1G49975, AT1G59740, AT1G11145, AT3G23460, AT5G18160, MC5, AT3G19055, AT2G33320, UXS3, AT2G24080, AT1G38430, AT5G21020, ELF5A-3, AT1G67035, RIP5, AT4G19410, AT1G04380, AT1G30925, ERF7, AT4G13590, CSLD1, CRK37, ENODL14, CYP94D1,
AT1G49470, AT1G05270, AT4G03816, AT1G47530, AT2G19350, AT5G35073, AT3G45390, AT1G51890, AT2G22942, ARI10, VSR2, AT2G28200, ABCC7, RTFL8, AT4G30400, SS3, PAC1, AXS2, TIL2, RPM1, AT4G25845, AT1G41835, GAUT14, BBX12, AT5G66740,
GLR2.7, AT5G25280, AT1G37113, NAC057, AT1G34050, TES, AT4G04547, AT4G23540, ABCB2, AT2G42860, UGT73D1, AT3G22133, RUXF, ABCG42, PAL3, IAA31, AT1G51900, AT5G67540, RBL4, NRPD1A, CRK3, IDD5, AT5G14980, AT2G45720, AT5G38710,
AT5G06278, AT2G33620, CLPS5, AT4G17660, BAT5, AT1G30190, AT3G14060, AT3G01830, AT1G60460, AT2G03750, AT3G23770, CLE12, CPK20, AT2G31390, AT4G18950, NAC076, HSL1, AT5G16240, AT1G18610, AT1G19835, RLP31, AT1G49750, FLS5, AT3G09160, AT2G38970,
AT1G67865, CRF7, AT2G35430, SCPL34, AT3G20640, LBD38, OFP7, GSTU14, AT1G04890, PP2-B5, AT2G13116, AT5G16280, MMP, AT3G21320, EMB2771, TBL12, AT1G21220, AT2G31210, AT1G61460, GLP4, AT1G14210, AT2G03500, AT4G29905, AT4G25310, ATL3,
PGM3, AT4G15610, AT1G75260, AT3G28570, AT5G28935, AT5G60010, GBF1, AT2G41780, AT4G30050, AT5G25440, AT3G42178, RALFL16, RLP55, PETC, AT4G28790, AT2G23270, AT5G55150, AT1G78095, ABCB19, SUS6, AT2G02780, AT5G28190, PnsL2, AT5G49280, AT3G32387,
ABCB13, AT3G22961, AT3G42711, AT3G32383, AT1G71940, AT4G34480, CYP87A2, AT1G48870, AT5G46040, AT1G78865, CRK31, DPA4, AT3G44090, PATL1, NIT2, AT1G71015, AGL97, AT3G42800, BT4, AGL102, AT2G44735, AT3G58390, CPSF100, AT1G53930, AT3G07070,
AT5G55450, CHX27, AT3G22970, AT3G18230, AT3G42190, AT3G13800, AT3G55550, PP2-A8, AtIPCS3, AT5G52680, AT2G29220, AT3G62590, AT5G44894, AT5G38440, AT3G19240, SHA1, HEMA2, AT5G42850, KPL, AT1G11803, AT1G24220, AT5G65030, AT5G38383, RPS6, AT2G10440,
AT3G14981, HAI1, MYB28, ACS11, AT2G39360, AT4G39140, NAC13, AT3G48790, AT5G37230, NAC050, AT3G30390, AT1G26970, AT4G31460, TAT7, AT4G22490, ABCI14, AT1G33350, AT5G66080, AT3G46540, NDB4, AT5G44310, AT5G25330, AT1G68220, AT1G52347, AT3G14250,
AT3G47330, AT3G54804, SUS3, AT4G14149, AT5G11840, scpl20, AT3G17580, AT3G54802, AT3G50900, AT1G09920, AT1G58122, AT5G50290, OPT5, ROS3, AMY1, AT2G43745, AT5G17500, AT1G12960, TDX, AT3G27520, AT4G36988, AT3G15940, AT5G48940, AT3G60328, AT4G34450,
AT2G25975, AT4G11570, AT1G72410, AT1G32470, AT5G42591, PRA1.G2, AT5G21030, AT2G42180, AT3G61185, PUB26, AT2G23680, AT2G29670, AT3G62270, AT1G53370, AT2G18780, AT3G62529, KOR2, AT3G44091, AT1G55265, AT5G08010, CRK12, AT3G21100, AT5G46580, AT1G01130, AT4G13600,
AT2G23300, AT1G66940, AT5G49320, JAZ5, PERK11, NSH3, AT1G30700, AT3G60710, AT3G06640, ZIP4, AT2G34240, CCH, MIR167c, AT2G38350, AT1G56380, AT5G49610, AT3G56275, AT5G53635, KAT5, COB, NET2C, AT4G31320, GLR3.4, PBS2, ROPGAP3,
J8, AT3G61560, AT3G23480, AT1G63980, AT3G26260, RIC5, AT1G19170, CYP71B38, AT1G04457, AT3G63510, MBD1, AT2G22650, GLX2-4, PEN1, AT2G15850, AT4G25800, AT1G29475, RALF1, EXL6, AT1G21260, AT3G19390, emb1579, AT5G58750, AT1G16905, AATP1,
AT2G17850, AT5G44820, AT1G66710, UGT71B8, IAA30, TH8, UXS5, AT5G63690, BGLU2, AT4G35510, CID4, AT1G64290, AT1G66420, AT2G47870, AT4G34330, AT5G24390, AT3G15040, AT5G51540, UGT78D3, AT1G65560, AT1G65160, AT5G57270, AT3G57460, AT1G33970, AT5G47440,
YLS5, AT3G58430, ADF5, AT1G75280, AT2G46520, FLA21, AT5G61950, AT4G19910, ARR6, AT2G16420, AT4G16200, AGL105, MIR406, AO1, AT4G14190, AT3G26470, AT1G65830, RRC1, AT1G24485, MYB86, CYP708A1, AT4G05494, AT1G30130, AT3G44450, IQD30,
AT1G19710, AT4G31510, PP2-A12, AT2G17210, AT1G03010, AT3G02590, AT5G25470, AT3G48510, AT3G53190, APS2, AT5G56560, AT3G45577, AT1G10090, IQD19, AT4G02650, AT1G05020, AT4G00600, AT3G13825, AT3G42390, AT3G16850, RPL23AA, AT1G80960, AT1G55930, AT1G29090, RIC10,
CBF2, NAC094, AT4G04972, AT2G13080, AT5G35660, AT1G61750, AT3G47050, AT5G61570, HSFA7A, AT1G61095, AT3G53330, AT5G59100, AT3G63360, AT2G42460, HINT3, TPPH, GSO1, AT1G72590, AT1G26450, AT3G44093, AT2G26240, TRM22, AT3G56350, AT1G73160, GAI,
AT4G02320, AT1G23710, AT5G23100, AT3G06330, AT3G19920, AT4G15040, NAC3, FY, AT5G45085, VFB2, AT1G22660, CA2, AT1G69160, NTRB, AT4G07990, AT3G60560, AT4G25070, AT5G24350, VPS24.2, AT3G46650, AT3G04750, AT1G80040, IAA10, AT4G30180, AT5G17900,
AT3G52830, AT2G16520, AT2G23400, bZIP52, PUP19, UGT71B5, XEG113, AT3G57400, AT3G23190, AT1G68568, AT4G25940, LAC16, AT2G30380, ERD7, AT1G27710, PME5, UGT73C6, HSFA9, AT1G78400, AT5G05180, AT5G42050, BOP1, AT5G44375, AT3G14710, BAK1,
PRP40B, TRM28, ROPGEF3, AT4G03340, AT3G19530, AT2G01667, AT2G05635, CRD1, LARP6c, AT4G08750, CYP71B27, IMS2, CBSX5, AT1G75980, PHB, LPAT3, AT3G63003, AT4G06546, AT4G05240, AT2G38500, AT2G32235, AT2G43740, DYT1, GXM2, AT2G07530,
AT1G78500, AT5G66050, AT5G50120, AT2G05160, AT3G15055, SYCO ARATH, LAC8, AT5G28880, FDM3, PERK14, CLC2, DBP1, IPK1, MLO9, GGT3, AT4G03290, AT1G30180, AT5G39380, AT1G33490, AT1G14390, AT1G63170, LCR76, AT3G54520, AT5G10620, AT1G75710,
SHP1, HTA7, HS1, AT2G20010, FTSH6, AT5G43403, AT3G52900, AT4G00840, AT4G08330, PUB25, UBP17, PDAT, AT3G23530, AT4G08190, HDG11, AT5G39861, ABCG4, AT3G23420, CYP71B13, AT5G37430, CYP96A15, AT1G22570, AT3G30714, AT1G17130, MIR397a,
AT1G07120, CYP81D4, AT3G49520, AT1G13640, AT1G27670, AT2G07540, AT2G18480, MAN1, DGAT3, AT3G14170, RDR2, CYP702A1, PHT2;1, AT4G19720, AOX2, NDP1, CEL5, AT5G45210, ATI1, NRPE3B, AT1G21790, BXL2, AT1G59850, AT3G44060, AT4G32440,
AT5G25040, AT3G59460, AT3G45570, AT5G45280, AT5G58000, AT1G73655, AT2G34380, AT3G43510, AT2G34030, AT4G08056, AT4G03450, AT5G67460, PHT3;2, AT3G21340, AT1G70200, HDA18, GLE1, D27, BR6OX1, JAL23, AT4G16045, WRKY10, AT1G20360, AT4G11300, AT1G80940,
AT3G42386, EMB2271, AT2G26450, ATL63, AT1G26720, AT3G10910, CID12, TPPC, AT5G39470, AT2G32070, AT1G01660, AT4G10596, AT1G03620, THH1, AT5G24890, AT4G02170, NCED6, AT5G61750, AT5G53800, AT5G21080, AT5G09960, COL5, AT5G57887, AT2G20690, GR-RBP1,
AT2G46140, MAA3, AT5G24010, AT3G45850, AT4G35380, AT3G59170, AT3G23270, AT2G29370, AT4G27190, AT5G34945, LEC2, ECT8, emb1187, AT2G20298, AT3G03610, RHS18, AT2G29860, ARI14, AT1G09310, AT5G40680, AT1G48640, TOP1BETA, SMG7, AT1G22651, SDG4,
RFC1, AT3G44700, ARI6, AT4G28460, AT1G78110, AT1G52560, AT1G52190, AT2G18150, CDC25, AT1G48220, AT3G02650, AT5G01890, AT2G02890, AT4G09860, PAB3, AT3G15115, PAP18, AT1G75800, NHL1, AT2G04810, AT2G38900, AT3G59710, RLP12, MEE55, AT1G31250,
CYP71B3, MAP65-9, AT3G20990, GLTP1, MYB72, AT3G29431, RL2, ECA4, CCD8, NAC075, AT1G29100, HCEF1, AT3G43522, PLC2, WAT1, AT2G28090, AT5G30942, UBP22, AT5G52480, CYP96A4, VATG3, AT2G04220, AT4G04170, AT5G65207, ERO2,
AT1G14240, AT5G37160, PAP15, AT5G15022, AT5G56460, AT3G30335, AT3G49510, NTL, AT4G06494, AT5G48690, FRUCT5, AT3G49190, AT2G34740, AT1G54790, GL3, OFP4, MEB1, BHLH32, AT2G32560, AT2G34580, AT2G24130, AT1G34100, AT1G28860, AAE12, EXO70E1,
SULTR1;3, SWEET7, AT1G36732, CHX14, AT4G26880, AT1G11520, TCH4, AT5G03020, FLS6, CKB3, PIMT1, CYP707A1, IAA1, RDR1, GNA1, MPL1, RABA1c, AT3G17280, AT5G38700, AT5G40720, AT4G35030, AT1G66660, AT4G20450, UBP18, ALDH3F1,
SAUR26, GATB, AT4G17150, LCV3, FBH4, AT1G19540, 4CL5, AT4G12270, AT1G66870, MEB2, AT3G13980, AT4G02190, ASPG1, AT2G39855, AT5G66950, AT4G16095, AT5G32925, AT5G59070, AT1G60380, AT2G40925, AT5G20170, AT1G76770, AT2G26695, KNAT4, AT1G75230,
AT4G09870, AT5G08250, AT1G01670, AT3G23360, PHOS32, AT2G26800, HB-12, RLK1, AT4G02100, AT1G51440, AT1G72180, RGTA2, AT5G57760, YUC9, AT2G39850, ICK1, PIP1;5, AT5G04970, AT5G38620, AT5G26731, CDEF1, SQE2, AT1G21080, AT3G55190, HAOX1,
AT5G54148, CPK18, SUS1, ATPMEPCRD, AT2G07700, HA8, AT1G74360, AT1G27990, PAP13, CDC20.5, AT4G07950, AT4G10390, AT1G64295, MTPA1, AT5G22470, AT1G75170, AT4G22900, AT1G47885, AT1G76240, LAC17, AT1G62760, ZF14, AT5G51110, AT3G10986, FBH1,
AT1G34046, AT1G30670, ATSRL1, AT3G52440, CB5-E, AT3G22440, MAP65-8, AT2G37750, cPT4, TIP4;1, AT1G01180, AT5G35160, AT1G57790, AT1G15670, RIP3, ABCC4, BZIP25, PGL1, SDR3, AT4G39420, AT4G25300, AT1G12320, TPL, pde194, UBQ11,
AT4G04410, SGR2, AT1G12845, COBL10, AT4G37820, WR3, AT2G46940, AT3G05470, AT1G56080, AT5G18755, RING, PUP6, AT4G29020, AT4G33550, AT1G55700, AT2G25460, emb2191, AT5G60350, ABCG10, AT4G36700, AT1G50280, AT3G44970, AT4G17713, AT5G03620, ARAC5,
ATCHX1, AT4G25235, GLP10, emb2170, AT1G73950, AT5G50100, WRKY58, PUM20, AT2G14200, AT4G10620, BGAL10, AT2G03270, UMAMIT28, AT2G14880, EXPA9, PSY1R, AT4G30250, AT3G12540, AT5G46640, AT4G36580, AT1G13970, AT4G18580, IAGLU, AT3G48950, AT2G02770,
AT2G23830, NAC083, FAP1, GALS3, AT1G52450, PLDEPSILON, AT2G17740, AT2G40745, CYP709B1, AT4G31680, AT4G02420, AT3G44840, ILL5, BAP2, AT4G20095, AT1G30320, NAKR1, AT5G45240, GATA20, AT5G35860, AT1G62660, AT1G63520, PHT1;8, AT1G56030, AT2G43700,
AT2G32820, CYP86A4, DJ1C, PAP26, ORC5, AT5G07140, AT5G48900, BGLU18, RPS4, AT2G24370, AT5G62570, AT1G17780, AT5G58720, AT1G08910, AT2G30505, AT5G03435, ACX2, AT3G07820, AT3G03440, AT5G07600, SOS3, SIM, AT5G27870, A/N-InvF, HDG7,
PGR7, TTL1, RGF3, AT2G27750, AT4G06654, AT2G31700, AT5G56880, AT4G38950, AT5G18140, AT2G25565, AT2G17845, DOF6, AT3G25850, CPL5, SKS6, AT3G09330, AT3G19610, FLA1, TCP4, EC1.4, AT3G13820, CPZ, AT4G14743, AT5G01070, AT2G14690,
AT4G10613, AT1G11160, AT1G13609, AT1G75960, AT1G68850, AT3G49890, AT5G09560, AT2G41473, CLE1, emb2204, AT3G58420, AT3G50180, AT1G09400, AtIPCS1, VTE5, AT5G61890, HIPP20, PPa5, AT3G18050, NAC2, AT5G54990, AT1G65130, PUM21, AT5G41730, FAO3,
UGT76C1, AT1G31550, F8H, AT2G25520, AT5G53740, AT4G16745, CRK11, AT2G45530, ABCA8, LBD37, AT3G49840, AT1G66540, AT4G33150, AT1G65140, AT2G18900, AT5G58830, AT2G46850, HB25, AT3G47180, CYP708A3, AT2G44220, AT5G34841, AT5G22460, AT3G18720, AT1G27213,
AT5G38250, AT3G05905, AT3G15350, XTH33, AT3G55600, PRK3, HO3, IMPA-8, AT3G60090, PUB9, AT2G29620, AT4G26310, AT3G16210, AT4G19520, CYP710A1, AT4G19970, PSB27, WNK2, AT3G51340, DML2, HSP70, AT5G44990, TLP1, AT1G60320, AT5G21280,
AT4G36560, ROPGEF13, AT5G62970, ABCG35, PUM11, AT3G45510, AT3G49832, SPL2, AT2G20100, PSAH-1, AT5G45230, AT2G24390, GRP2B, AT3G60270, AT4G24140, AT3G28155, SK42, MSL6, EDA31, LUP5, CYP81D11, SPHK2, AT1G02630, AT3G05340, GSL04,
BHLH101, AT5G25170, AT2G38950, G18F, AT2G18570, AT5G45840, AT4G35160, AT5G57410, KAK, CYP71A25, RPD1, AT4G12380, KEA4, AT3G04997, AT3G46930, AT2G23450, AT3G22150, AT2G03740, AT4G30230, AT1G12150, AT5G37490, AT4G15150, EDA12, AT5G44550, AT4G19820,
RAB28, AT5G03090, AT1G52210, AT3G04960, AT1G61860, AT1G28260, XDH2, AT2G38010, EMF1, AT1G57720, APG5, NRAMP6, HB-3, AT4G17260, AT1G57770, NRT1.1, AT1G64065, RUB3, AT5G41774, AGL51, AT1G14200, AT3G48209, AT4G09540, TRM34, AT3G03510,
AT1G79640, AT1G75200, AT5G57820, AT2G25480, CYP98A9, SCAMP4, SDR1, AT1G79030, AT3G57790, AT1G68410, AT2G15640, AT4G16165, iqd32, RHL41, AT4G17210, GILP, AT4G24420, AT4G31020, AT2G29930, AT5G02170, AT1G27000, AT5G01320, 4CL8, AAP4, AT3G45110,
AT5G11325, AT5G66440, AT3G45560, AT2G16760, p24delta5, AT1G15560, AT3G45480, AT4G03975, AT4G22545, AT2G27130, AT5G19050, AT1G26850, TT12, AT2G33090, PSBY, AT5G33441, ADF4, AT5G56890, FASS, ARI13, AT1G14780, PES2, AT1G03610, AT4G09130, CP31B,
AT1G20740, AT1G06170, AT2G20500, AGP18, MIS12, PERK7, AT2G27280, MIR165b, AT3G09510, AT5G03330, NF-YC7, AT3G51390, MYB81, AT3G20220, AT3G10680, AT1G24212, AT2G16405, AT2G25330, AT2G44830, AT2G15325, GRP19, AT5G34835, GLP5, AT3G42645, AT2G28810,
AT5G12280, TAPX, AT1G52315, ASD2, TBL25, ACOS5, AT2G43860, AT5G55420, AT1G62290, GA20OX4, AT3G11405, SRS, AT5G60700, BGLU31, AT4G22758, KNAT3, AT2G18540, AT1G49250, AT5G25500, ABCE3, PTAC16, AT5G06280, CYP704A1, AT4G05170, CBL6,
NAC023, AT1G69190, AT3G19508, AT5G56400, AT1G30795, AT1G35350, AT2G40630, AT5G60710, AT3G27230, AT3G59450, AT4G20420, ABCF4, AtATG18a, GDPD2, AT5G34867, AT1G80831, WNK9, CLPP4, AT4G33985, SBE2.2, XBAT34, AT3G19540, SUVH4, PAP7, PSK4,
AT1G75550, AT1G32460, SPS1F, ARV1, DAR3, CYP86A2, MIR777, ABCG1, APX5, AT5G12940, AT3G62840, AT1G65810, AT1G77122, AT5G60720, AT2G36860, NAC6, AT3G61680, FLA12, AT3G33130, CYCB2;1, AT2G24340, AGL103, AT4G30040, AT5G02210, AT3G50610,
AT4G20100, AT4G09120, AT5G06800, CIP8, SGR9, LCR35, AO4, AT1G17400, AT2G37800, COR27, APX6, AT3G24093, AT3G45790, PDF1.5, UMAMIT14, HCF173, AT1G02700, AT2G42370, GGPS4, AT3G42910, AT5G22850, AT2G03200, SHM1, SEF, MPK16,
AT5G46420, ABCG33, WRKY12, SRC2, AT1G65170, OTP87, AT3G09100, AT1G57580, RR18, CLE11, AT2G38920, AT2G24700, scpl48, TTG2, HB30, TUB2, BCAT-1, FRD3, AT1G09110, AT4G32230, TBL33, MBD3, AT2G39210, AT1G55550, DELTA-TIP,
AT2G11660, CBL9, PORB, AT1G73860, SR1, AT1G16770, AT3G18900, CKL6, ABCG15, AT2G30942, UGD2, AT5G56200, CYP71B21, AT5G27920, LBD7, ATG13, LCL1, GSTU23, AT3G33193, XYL1, AT3G22730, eIF6B, AT2G24791, ROPGEF5, AT1G62130,
AT3G02125, CIPK17, AT5G35950, MYR2, IAA9, AT2G33850, APK2A, AT1G21400, AT5G42560, RLP21, AT2G41970, AHL1, AT3G61035, AT3G29635, TOPP6, PMDH1, NAC073, LBD16, AT2G23808, AT4G31210, AT1G62090, AT2G10617, RHD1, GATL7, AT4G38650,
MYB61, AT1G26200, AT2G15580, PMAT1, AT5G63087, AT5G22730, AT5G64343, FER3, AT3G26930, AT1G07500, arpc2b, AT1G48745, AT3G50295, AT4G06526, AT3G59510, AT1G49960, AT1G56230, AT2G18270, NSH5, AT3G07250, UCN, sks15, AT2G20080, TOC33, AT2G12650,
CYP704B1, KNAT1, KAC2, AT1G11100, AT5G66960, AT3G26820, HRD, BLH3, AT3G10590, NUC, AT3G57930, AT1G65875, AGL50, CHX20, BRG2, FRO3, AT2G38790, MYA1, AT1G79915, AT4G33830, AT2G32020, AT4G00236, EPR1, UPL1, AT5G28280,
XLG1, MYB97, AT3G50835, RALFL5, AT4G07803, AT2G45750, GlcNAc1pUT1, AT4G30410, AT2G15760, PER64, AT2G35380, AT3G46800, AT2G28770, 5PTase12, AT4G03827, AT5G01090, UBC17, AT2G29820, AT3G18120, OFP14, GHS1, AT4G23915, AT5G14690, CYCD1;1, ANNAT4,
AT1G77730, AT2G37820, AT2G33796, PCAP1, AT3G30778, MIR822, AT5G23360, AT1G69840, AT4G04090, AT5G34864, AT5G24870, AT5G15110, AT4G22940, AT4G19112, REV1, AT5G36230, CDSP32, AT5G61100, AT4G10070, AT5G54661, AT1G06340, LTP6, PRX52, ACC2, AT3G09550,
AT5G64450, AT2G45220, sks4, AT5G57730, AT5G42660, AGL86, AT1G25300, AT5G37140, RAV1, AT2G21300, AT4G19360, AT5G25320, AT1G16170, SCRL27, AT3G50150, AT5G11242, AT2G42170, CYP702A3, AT1G67270, AT5G59050, CER1, EC1.3, AT5G25590, AT1G20500, CER3,
AL7, AT1G28000, AT3G59240, AT2G24510, AT1G04990, CEF, AGP12, CLL1, AT4G11610, AT3G26490, AT2G31040, AT1G51650, OVA6, AT4G19110, AT1G67510, AT5G06220, WRKY23, NCS1, AT5G59110, AT1G43997, PE11, AT5G14610, AT5G16250, CYP83A1, AT4G01030,
AT2G16050, YSL2, PSD3, KINESIN-13A, AT1G68110, NAC085, AT4G16190, MIR393b, CPK26, CIPK19, AT1G62120, AT3G42886, AT1G33950, AT1G54600, AT3G33055, HVA22G, AT2G16660, CAN, AT3G21650, AT1G09650, AT1G31720, scpl28, POK, AT4G11730, JAZ7,
AT4G16155, AT1G61660, AT3G05327, AT5G53010, BGAL9, AT5G65305, NAKR3, AT3G24450, AT5G04730, AT1G56675, SEH, SMO1-1, AT5G28637, AT1G28650, AT4G31470, DOX1, AT5G33421, MVD1, UMAMIT13, AT3G48900, AT4G25930, ATSYTF, AT5G17350, AT4G37510, AT1G34060,
cPT8, AT4G04925, CYP89A6, GH9B12, MYB49, AT1G65342, AT4G36680, AT1G03230, AT3G06090, CLPB3, AT2G30060, AT5G30207, AT5G15550, AT4G21910, CYP98A3, AT1G66060, NRT2.3, BLH11, ARFA1D, AT1G29025, AT5G38610, AT2G20784, AT2G05960, AT3G49930, GLR1.1,
SNC1, EXO70A3, LBD27, AT5G23390, IRX14, AT5G57480, HDG10, CDPMEK, TBL11, AT3G57680, AT2G11190, AT1G27285, AT5G25400, SFP1, AT2G10710, CIP1, HHP1, AT1G62520, CYP94B1, CHX15, TCH2, AT4G29700, GER1, AT2G26030, STO
